INSRR (insulin receptor related receptor)
Homo sapiens, KEA3, BioGRID 2021 library

Content: binding partners from BioGRID

Interacting proteins (6):
- CTDSP2 (CTD small phosphatase 2)
- MEOX2 (mesenchyme homeobox 2)
- STYX (serine/threonine/tyrosine interacting protein)
- HSP90AA1 (heat shock protein 90 alpha family class A member 1)
- ERBB2 (erb-b2 receptor tyrosine kinase 2)
- INSR (insulin receptor)
